GO term: extracellular matrix protein binding
Species: Xenopus tropicalis
Database: Gene Ontology annotations
Description: Binding to a protein that is part of an extracellular matrix.
Identifier: GO:1990430
Parent terms: is a protein binding
Aspect: molecular function
Evidence codes: IBA biological aspect of ancestor

Genes annotated directly (2):
- clec14a (C-type lectin domain family 14 member A): enables, IBA
- cd248 (CD248 molecule): enables, IBA
